# MAPKAPK5 (MAPK activated protein kinase 5)

Organism: Homo sapiens
Source: KEA3, HIPPIE library
Content: binding partners from HIPPIE

Interacting proteins (34):
AAVS1 ATF2 CDCA8 EEF2K EIF4E GYS1 HSPB1 HSPB2 HSPD1 JUN LSR MAPK1 MAPK11 MAPK12 MAPK13 MAPK14 MAPK4 MAPK6 MAPK9 MAPKAPK5 MBP MYH11 NEURL4 PARK7 PKM
PLA2G4A RPL13 SRPK1 SRPK2 STK40 TAB1 TP53 ZNF282 ZNF576
